Organism: Caenorhabditis elegans
Source: GTRD 18.06 (part 1 of 2)
Method: at least one ChIP-seq meta-cluster of the factor in the promoter, -1000 to +100 bp from the transcription start site

Bound genes (5571):
21ur-10002, 21ur-10044, 21ur-10079, 21ur-10121, 21ur-10205, 21ur-10208, 21ur-10250, 21ur-10291, 21ur-10338, 21ur-10433, 21ur-10524, 21ur-10530, 21ur-10547, 21ur-10581, 21ur-10648, 21ur-10649, 21ur-10710, 21ur-10803, 21ur-10851, 21ur-1087, 21ur-10890, 21ur-10927, 21ur-10941, 21ur-11063, 21ur-11069,
21ur-11090, 21ur-1113, 21ur-11152, 21ur-11187, 21ur-11261, 21ur-11359, 21ur-11384, 21ur-1139, 21ur-11396, 21ur-11431, 21ur-11432, 21ur-11442, 21ur-11493, 21ur-11529, 21ur-11559, 21ur-11572, 21ur-11585, 21ur-11604, 21ur-11631, 21ur-11680, 21ur-11705, 21ur-11734, 21ur-11780, 21ur-11836, 21ur-11937,
21ur-11966, 21ur-12032, 21ur-12086, 21ur-12090, 21ur-12119, 21ur-12120, 21ur-12161, 21ur-12205, 21ur-12251, 21ur-12264, 21ur-12279, 21ur-12294, 21ur-12373, 21ur-12378, 21ur-12380, 21ur-12386, 21ur-12468, 21ur-1247, 21ur-12485, 21ur-12496, 21ur-12499, 21ur-1258, 21ur-12581, 21ur-12597, 21ur-1261,
21ur-12657, 21ur-12668, 21ur-12719, 21ur-12748, 21ur-12756, 21ur-12759, 21ur-12798, 21ur-12807, 21ur-12859, 21ur-12894, 21ur-12945, 21ur-12960, 21ur-12994, 21ur-12998, 21ur-13, 21ur-13014, 21ur-13029, 21ur-13033, 21ur-13046, 21ur-13081, 21ur-13138, 21ur-13201, 21ur-13202, 21ur-13227, 21ur-13256,
21ur-13268, 21ur-13274, 21ur-13301, 21ur-13318, 21ur-13331, 21ur-13358, 21ur-13371, 21ur-13424, 21ur-13444, 21ur-13468, 21ur-13485, 21ur-13525, 21ur-13533, 21ur-13550, 21ur-1357, 21ur-13577, 21ur-1359, 21ur-13612, 21ur-13616, 21ur-13651, 21ur-1368, 21ur-13723, 21ur-13738, 21ur-13751, 21ur-138,
21ur-13808, 21ur-13946, 21ur-13952, 21ur-13979, 21ur-14023, 21ur-14027, 21ur-14051, 21ur-14097, 21ur-14129, 21ur-14207, 21ur-14295, 21ur-14312, 21ur-14317, 21ur-14318, 21ur-14419, 21ur-14492, 21ur-14513, 21ur-14516, 21ur-14557, 21ur-14590, 21ur-14618, 21ur-14646, 21ur-14662, 21ur-14678, 21ur-14704,
21ur-14718, 21ur-14724, 21ur-14788, 21ur-14797, 21ur-14806, 21ur-14855, 21ur-14870, 21ur-14944, 21ur-14951, 21ur-14981, 21ur-150, 21ur-15008, 21ur-15024, 21ur-15028, 21ur-15062, 21ur-15064, 21ur-15068, 21ur-15099, 21ur-1521, 21ur-15210, 21ur-1525, 21ur-15257, 21ur-15293, 21ur-15304, 21ur-15306,
21ur-15407, 21ur-15409, 21ur-15419, 21ur-15445, 21ur-15640, 21ur-15647, 21ur-15676, 21ur-1572, 21ur-1580, 21ur-1581, 21ur-1591, 21ur-1593, 21ur-1645, 21ur-1661, 21ur-168, 21ur-1681, 21ur-1694, 21ur-1722, 21ur-1784, 21ur-1815, 21ur-1867, 21ur-1908, 21ur-192, 21ur-2031, 21ur-2072,
21ur-2090, 21ur-220, 21ur-2216, 21ur-2237, 21ur-2239, 21ur-2296, 21ur-2298, 21ur-2361, 21ur-2427, 21ur-2459, 21ur-2469, 21ur-2599, 21ur-2607, 21ur-2635, 21ur-2670, 21ur-2674, 21ur-2722, 21ur-2764, 21ur-2786, 21ur-2834, 21ur-286, 21ur-2888, 21ur-2893, 21ur-3019, 21ur-3044,
21ur-3045, 21ur-3150, 21ur-3160, 21ur-3210, 21ur-3285, 21ur-3341, 21ur-3359, 21ur-3500, 21ur-3510, 21ur-3533, 21ur-356, 21ur-3625, 21ur-3653, 21ur-3718, 21ur-3741, 21ur-3774, 21ur-3785, 21ur-3824, 21ur-3838, 21ur-3880, 21ur-3901, 21ur-3931, 21ur-3962, 21ur-3995, 21ur-409,
21ur-4109, 21ur-4138, 21ur-4199, 21ur-4224, 21ur-4225, 21ur-4291, 21ur-4340, 21ur-4371, 21ur-4427, 21ur-4553, 21ur-4615, 21ur-4616, 21ur-4621, 21ur-4887, 21ur-4913, 21ur-4914, 21ur-4977, 21ur-5007, 21ur-5026, 21ur-5104, 21ur-5114, 21ur-5152, 21ur-5229, 21ur-5237, 21ur-5279,
21ur-5389, 21ur-541, 21ur-5470, 21ur-5528, 21ur-5535, 21ur-5550, 21ur-5629, 21ur-5664, 21ur-5714, 21ur-5725, 21ur-573, 21ur-5743, 21ur-5791, 21ur-5825, 21ur-5852, 21ur-5858, 21ur-5867, 21ur-5874, 21ur-592, 21ur-5998, 21ur-6055, 21ur-6072, 21ur-6081, 21ur-6138, 21ur-6144,
21ur-62, 21ur-6245, 21ur-6253, 21ur-6263, 21ur-6279, 21ur-6356, 21ur-6358, 21ur-6379, 21ur-6396, 21ur-6459, 21ur-6489, 21ur-6496, 21ur-6499, 21ur-6510, 21ur-6521, 21ur-6522, 21ur-6544, 21ur-6581, 21ur-6602, 21ur-6618, 21ur-6650, 21ur-6651, 21ur-6659, 21ur-6681, 21ur-6692,
21ur-6715, 21ur-6721, 21ur-6736, 21ur-6749, 21ur-6793, 21ur-6928, 21ur-6973, 21ur-7009, 21ur-7044, 21ur-7143, 21ur-7157, 21ur-7216, 21ur-7265, 21ur-7280, 21ur-7304, 21ur-7330, 21ur-7402, 21ur-7512, 21ur-7544, 21ur-7559, 21ur-7586, 21ur-7600, 21ur-7725, 21ur-7749, 21ur-7809,
21ur-781, 21ur-7860, 21ur-7892, 21ur-7899, 21ur-7955, 21ur-7962, 21ur-7991, 21ur-8003, 21ur-8056, 21ur-81, 21ur-8108, 21ur-8162, 21ur-8164, 21ur-8200, 21ur-8209, 21ur-8265, 21ur-8271, 21ur-844, 21ur-8450, 21ur-847, 21ur-8477, 21ur-8481, 21ur-8564, 21ur-8587, 21ur-8602,
21ur-8627, 21ur-863, 21ur-865, 21ur-8653, 21ur-8660, 21ur-8662, 21ur-8679, 21ur-8702, 21ur-8766, 21ur-8796, 21ur-8832, 21ur-8835, 21ur-8837, 21ur-8844, 21ur-8851, 21ur-8859, 21ur-8870, 21ur-8889, 21ur-8961, 21ur-8973, 21ur-8976, 21ur-9015, 21ur-9042, 21ur-9094, 21ur-915,
21ur-9245, 21ur-9313, 21ur-9319, 21ur-936, 21ur-941, 21ur-944, 21ur-9498, 21ur-9628, 21ur-9639, 21ur-9650, 21ur-9682, 21ur-97, 21ur-9766, 21ur-9818, 21ur-9826, 21ur-9930, 21ur-9987, aagr-2, aak-2, aakb-2, aakg-1, aakg-4, aakg-5, aars-1, aat-3,
abce-1, abcf-1, abcf-2, abcf-3, abhd-12, abhd-3.1, abhd-3.2, abhd-5.2, abi-1, abl-1, abtm-1, acaa-2, acbp-1, acdh-13, acdh-3, acdh-9, acin-1, acl-1, acl-6, aco-1, aco-2, acox-1.1, acox-1.6, acs-12, acs-14,
acs-17, acs-19, acs-2, acs-4, acs-7, act-1, act-2, act-4, acy-1, acy-3, ada-2, adh-5, adm-2, adm-4, adr-1, adss-1, adt-2, aex-1, aex-4, aex-6, affl-2, agef-1, agl-1, ags-3, agt-2,
AH10.8, AH9.7, aha-1, ahcy-1, ahsa-1, ain-1, aip-1, aipl-1, air-2, ajm-1, aka-1, akap-17A, akir-1, akt-2, aldo-1, alfa-1, alg-1, alg-2, alg-5, algn-10, algn-13, algn-14, algn-5, algn-6, alh-1,
alh-10, alh-3, alh-9, allo-1, alx-1, aly-2, aly-3, ama-1, aman-2, amph-1, amt-4, amx-1, amx-3, anc-1, angl-1, ani-1, anmt-1, anmt-2, anr-38, anr-43, anr-58, ant-1.1, ant-1.2, apa-2, apb-1,
apg-1, apm-1, app-1, aps-1, aps-2, aps-3, apt-9, aptf-2, apy-1, aqp-10, aqp-2, aqp-9, arf-1, arf-5, arf-6, ari-1.1, ari-1.4, arid-1, arle-14, arp-1, arp-11, arrd-18, arrd-19, arrd-20, arrd-21,
arrd-22, arv-1, arx-2, arx-3, arx-5, arx-6, arx-7, asb-2, asg-1, asg-2, ash-2, asna-2, atad-3, atf-4, atf-6, atfs-1, atg-16.1, atg-16.2, atg-18, atg-3, atg-9, atgp-1, athp-1, atm-1, atp-1,
atp-2, atp-3, atp-5, attf-2, attf-3, attf-5, atx-2, ave-1, B0024.11, B0035.15, B0035.19, B0035.3, B0041.8, B0041.9, B0205.12, B0205.8, B0205.9, B0207.6, B0212.t1, B0228.7, B0228.t1, B0244.14, B0244.t2, B0250.15, B0250.19,
B0250.5, B0272.3, B0280.21, B0280.22, B0280.9, B0284.3, B0285.3, B0285.t1, B0303.4, B0303.7, B0310.9, B0334.17, B0336.12, B0348.10, B0350.80, B0350.83, B0350.84, B0350.t1, B0361.11, B0361.13, B0379.1, B0379.7, B0393.10, B0393.12, B0395.3,
B0412.6, B0412.7, B0432.10, B0457.2, B0464.6, B0464.9, B0491.6, B0495.13, B0495.18, B0495.5, B0495.9, B0507.3, B0511.12, B0511.17, B0523.6, B0524.6, B0546.4, baf-1, bag-1, bath-25, bath-36, bath-38, bath-40, bath-41, bath-42,
bbln-1, bca-1, bcat-1, bckd-1A, bcl-7, bcmo-2, bed-1, ben-1, bet-2, bgal-1, bigr-1, bir-1, bir-2, bli-6, bltp-3B, bmy-1, bop-1, bra-1, bra-2, brc-1, bre-4, bre-5, btbd-10, btf-1, bub-1,
bud-31, C01A2.1, C01A2.4, C01B10.11, C01B10.3, C01B10.48, C01B10.9, C01B9.5, C01C4.5, C01F6.15, C01G10.10, C01G10.7, C01G10.9, C01G12.12, C01G6.13, C01G8.10, C02B10.3, C02B10.4, C02B10.72, C02B4.11, C02B4.3, C02B4.8, C02B4.t1, C02B4.t2, C02B8.6,
C02D4.10, C02D4.8, C02D4.t1, C02D5.2, C02D5.4, C02F12.t1, C02F4.10, C02F4.11, C02F5.10, C02F5.12, C02F5.15, C03A3.1, C03A3.2, C03A3.8, C03A3.t1, C03B1.13, C03B1.16, C03E10.8, C03H12.1, C03H5.3, C03H5.5, C04A11.2, C04A11.7, C04A11.t1, C04A2.11,
C04A2.16, C04A2.t1, C04C11.13, C04C11.16, C04C11.8, C04E7.7, C04E7.t1, C04F2.t1, C04G6.12, C04G6.2, C05B10.15, C05B10.18, C05B10.19, C05C10.3, C05D11.13, C05D2.13, C05D2.16, C05E4.16, C05E7.t3, C05G6.t1, C05H8.3, C06A1.4, C06A1.9, C06A5.3, C06A6.14,
C06A6.2, C06A6.9, C06B3.6, C06B3.7, C06B8.15, C06B8.7, C06B8.t3, C06G1.11, C06G1.t1, C06G1.t2, C06G4.t1, C07A12.19, C07A9.14, C07A9.9, C07D8.6, C07E3.15, C07H6.2, C07H6.9, C08B11.13, C08B6.8, C08D8.3, C08D8.6, C08E8.12, C08E8.4, C08F8.13,
C08F8.9, C08G9.6, C08H9.16, C09B7.2, C09E7.4, C09E7.7, C09G1.2, C09G1.6, C09G9.1, C09H10.11, C09H10.13, C09H10.5, C10C6.8, C10F3.15, C10F3.16, C10G11.13, C10G11.6, C10G8.9, C10H11.11, C10H11.12, C11D2.4, C11E4.8, C11E4.t1, C11G10.3, C11G10.t1,
C12C8.t1, C12C8.t6, C13B4.5, C13B4.t1, C13G3.6, C13G3.8, C14A11.5, C14A11.9, C14B1.2, C14B1.3, C14B9.10, C14B9.13, C14B9.14, C14B9.t1, C14B9.t2, C14C10.8, C14F11.14, C14F11.15, C14F11.26, C14F11.29, C14F11.31, C14F11.t1, C14F5.10, C14F5.11, C15A11.7,
C15C6.3, C15C6.5, C15C6.t1, C15C7.12, C15C8.11, C15C8.4, C15C8.5, C15F1.15, C15H11.11, C15H9.9, C16A11.2, C16A3.11, C16A3.6, C16B8.t2, C16B8.t3, C16C10.4, C16C2.10, C16C2.7, C16C2.8, C16C2.9, C16C8.t1, C16C8.t2, C16D9.10, C16D9.11, C16D9.12,
C16D9.13, C16D9.t2, C16H3.3, C16H3.6, C16H3.t1, C17C3.1, C17C3.22, C17C3.23, C17F4.7, C17G1.9, C17G10.14, C17H11.2, C17H12.2, C17H12.31, C17H12.32, C17H12.35, C18A11.13, C18A11.t1, C18A11.t2, C18A3.12, C18A3.13, C18A3.14, C18B12.4, C18B12.9, C18B2.4,
C18B2.5, C18B2.8, C18C4.17, C18D11.3, C18E9.5, C18E9.8, C18F3.11, C18H7.16, C23G10.7, C23H4.11, C24D10.4, C24D10.47, C24D10.6, C24F3.2, C24F3.7, C24G6.10, C24G6.12, C24G6.8, C24H10.2, C24H11.13, C24H11.2, C24H11.t1, C24H12.4, C25A1.1, C25A1.15,
C25A1.16, C25A11.2, C25D7.17, C25D7.18, C25D7.9, C25F6.10, C25F6.12, C25F6.15, C25F6.23, C25F6.6, C25F6.t2, C25F6.t3, C25F6.t4, C25G4.16, C26B2.12, C26B2.7, C26C6.12, C26C6.13, C26C6.14, C26D10.3, C26D10.4, C26E6.15, C26E6.16, C26F1.13, C26F1.14,
C26F1.3, C27A12.4, C27A2.10, C27A2.t1, C27C12.1, C27C12.4, C27D6.14, C27F2.9, C27H5.2, C27H5.9, C27H6.12, C27H6.5, C28A5.7, C28G1.2, C28G1.9, C28G1.t1, C29A12.1, C29E4.12, C29E4.13, C29E6.11, C29E6.13, C29F3.7, C29F7.2, C29F7.3, C29F7.t2,
C29F7.t3, C29H12.2, C30B5.2, C30C11.14, C30E1.9, C30F12.2, C30F12.5, C31E10.5, C31E10.6, C31H5.4, C31H5.6, C32A3.7, C32D5.11, C33A11.2, C33A12.3, C33A12.4, C33B4.4, C33C12.1, C33G3.12, C33G3.t2, C34B4.2, C34B7.1, C34C12.2, C34C12.8, C34D1.4,
C34D10.1, C34D4.4, C34E10.10, C34F11.10, C34F6.18, C34F6.7, C34G6.13, C35B8.6, C35D10.18, C35D10.19, C35E7.4, C35E7.6, C35E7.t1, C36A4.12, C36A4.4, C36B1.16, C36B7.6, C36E6.2, C36E8.10, C36E8.11, C37A2.8, C37A2.t1, C37C3.16, C37C3.2, C37C3.9,
C37H5.13, C37H5.15, C37H5.16, C37H5.5, C38C6.9, C38C6.t1, C38H2.2, C38H2.4, C39E9.12, C39E9.17, C39F7.5, C39F7.7, C40C9.6, C40C9.8, C40C9.t1, C40H1.11, C40H1.7, C40H5.13, C40H5.t1, C41C4.11, C41C4.9, C41D11.3, C41G11.15, C41G11.18, C41G11.20,
C42C1.12, C42D4.13, C42D4.17, C42D4.18, C42D8.1, C42D8.14, C42D8.t1, C43G2.25, C43G2.30, C43G2.t1, C44C1.1, C44C10.11, C45B11.8, C45B11.9, C45B2.6, C45E1.6, C45E1.9, C45G9.11, C45G9.2, C46C11.5, C46C2.2, C46C2.6, C46C2.8, C46F11.4, C46F11.8,
C46G7.1, C47C12.8, C47D12.2, C47D2.4, C47E8.4, C47G2.3, C47G2.4, C47G2.6, C48C5.t2, C49A9.10, C49C3.15, C49F8.10, C49H3.14, C49H3.15, C49H3.3, C50B6.3, C50B6.9, C50B8.4, C50B8.5, C50E3.5, C50F4.4, C51E3.10, C51E3.12, C51F7.3, C51F7.4,
C52B11.5, C52B9.15, C52B9.16, C52B9.4, C52E12.8, C52E12.t2, C52E12.t3, C52E2.2, C52E4.14, C52E4.7, C52E4.8, C52G5.t1, C53A5.13, C53A5.18, C53B4.3, C53B7.8, C53C11.7, C53C7.6, C53C7.t1, C53C7.t2, C53C7.t3, C53D6.6, C53H9.2, C53H9.3, C54C6.9,
C54D2.14, C54E4.10, C54E4.5, C54G4.16, C54G4.7, C54G7.11, C54H2.10, C55A6.1, C55A6.10, C55B6.1, C55B6.6, C55C3.72, C56A3.4, C56A3.5, C56C10.15, C56C10.7, C56E10.3, cab-1, cacn-1, cah-4, cal-1, calf-1, calm-1, calu-1, calu-2,
cap-1, cap-2, capg-1, cars-1, cars-2, cas-1, cash-1, cav-2, cbp-1, cbpl-1, CC8.2, ccar-1, ccch-1, ccch-3, cccp-1, ccd-5, ccdc-12, ccdc-47, ccf-1, cchl-1, ccnk-1, ccr-4, cct-1, cct-2, cct-4,
cct-5, cct-6, cct-7, cct-8, ccz-1, CD4.11, cdap-2, cdc-14, cdc-37, cdc-42, cdc-48.1, cdc-6, cdc-73, cdf-1, cdgs-1, cdk-1, cdk-11.1, cdk-11.2, cdk-12, cdk-4, cdk-5, cdk-7, cdk-8, cdk-9, cdka-1,
cdkr-3, cdl-1, cdo-1, cdt-1, cebp-1, cebp-2, cec-3, cec-5, ced-5, ced-7, cee-1, ceh-100, ceh-20, ceh-38, ceh-39, ceh-74, ceh-92, ceh-99, cel-1, cept-2, cert-1, cest-10, cest-25, cest-5.1, cey-2,
cey-4, cfim-1, cgh-1, cgp-1, cgt-3, chaf-1, chaf-2, chc-1, chca-1, chch-3, chd-7, chil-24, chin-1, chk-1, chmp-7, chp-1, chst-1, chtb-3, chup-1, ciao-1, ciao-2B, cic-1, cids-2, cima-1, cisd-1,
cisd-3.1, cit-1.1, cit-1.2, citk-1, citk-2, ckb-4, ckc-1, cku-80, cla-1, clc-1, clc-14, clc-2, clec-104, clec-126, clec-53, clec-57, clh-5, clic-1, clip-1, clp-2, clp-4, clpp-1, cls-2, cls-3, clsp-1,
clu-1, cmk-1, cmt-1, cmtr-1, cmtr-2, cnb-1, cnep-1, cnk-1, cnnm-2, cnp-3, cnt-1, coa-3, coa-4, coel-1, cogc-2, cogc-4, cogc-8, coh-1, col-10, col-103, col-117, col-147, col-167, col-185, col-2,
col-3, col-38, col-42, col-62, col-63, col-71, col-72, col-8, com-1, copa-1, copb-2, copd-1, cope-1, copg-1, copz-1, coq-1, coq-3, cor-1, cox-10, cox-14, cox-4, cox-5A, cox-5B, cox-6A, cox-6B,
cox-6C, cpf-1, cpf-2, cpi-2, cpn-3, cpna-3, cpr-3, cpr-9, cpsf-1, cpt-2, cpz-1, cpz-2, cra-1, crb-3, crh-1, crh-2, crml-1, crn-1, crn-4, crn-7, crt-1, csb-1, csc-1, csn-1, cTel55X.1,
ctf-4, ctf-8, ctnb-1, cts-1, cua-1, cuc-1, cul-2, cul-3, cul-4, cup-14, cup-2, cup-5, cutl-23, cwf-19L1, cwf-19L2, cyb-1, cyc-1, cyc-2.1, cye-1, cyk-3, cyk-4, cyl-1, cyn-1, cyn-10, cyn-11,
cyn-12, cyn-15, cyn-16, cyn-3, cyn-4, cyn-5, cyn-7, cyn-8, cyp-13A2, cyp-13A8, cyp-33A1, cyp-33C4, cyp-33C6, cyp-33C7, cyp-33C8, cyp-34A8, cyp-43A1, cysl-3, cytb-5.1, czw-1, D1005.10, D1005.4, D1007.15, D1007.20, D1007.22,
D1009.7, D1009.t1, D1037.1, D1046.10, D1046.11, D1046.16, D1046.6, D1046.t1, D1053.2, D1054.1, D1054.18, D1069.3, D1073.2, D1073.3, D1086.3, D2005.4, D2013.11, D2021.5, D2021.6, D2023.1, D2023.12, D2024.15, D2024.4, D2030.2, D2045.9,
D2089.8, D2092.13, D2096.14, dad-1, daf-10, daf-15, daf-16, daf-18, daf-19, daf-22, daf-3, daf-31, daf-41, dagl-2, dao-4, dao-5, dap-1, dbt-1, DC2.5, dcaf-1, dcaf-13, dcap-1, dcap-2, dcn-1, dcp-66,
ddb-1, ddp-1, ddx-15, ddx-17, ddx-19, ddx-23, dgat-2, DH11.7, dhc-1, dhhc-1, dhhc-10, dhhc-14, dhhc-4, dhhc-7, dhhc-9, dhs-1, dhs-11, dhs-13, dhs-2, dhs-22, dhs-25, dhs-3, dhs-30, dhs-6, dhs-8,
dib-1, did-2, dif-1, din-1, disl-2, dkc-1, DL2.2, dlat-1, dlc-1, dld-1, dli-1, dlk-1, dlst-1, dna-2, dnbp-1, dnc-2, dnc-3, dnc-4, dnj-1, dnj-10, dnj-11, dnj-12, dnj-13, dnj-14, dnj-16,
dnj-19, dnj-20, dnj-22, dnj-23, dnj-28, dnj-29, dnj-5, dnj-7, dnj-9, dnsn-1, dog-1, dohh-1, dot-1.1, dpff-1, dph-3, dpm-3, dpsm-1, dpy-22, dpy-23, dpy-26, dpy-27, dpy-30, dpy-31, drap-1, dre-1,
drh-2, drr-2, dscc-1, dsh-2, dus-2, duxl-1, dvc-1, dxbp-1, DY3.11, DY3.12, DY3.8, dyf-2, dyf-3, dyn-1, E01A2.9, E01B7.2, E01G4.7, E01H11.t1, E02D9.1, E02H1.1, E03E2.2, E03E2.t1, E03E2.t3, E03H4.8, E03H4.9,
E04F6.6, eaf-1, ears-2, eas-1, eat-16, ech-2, ech-4, ech-5, eco-1, ecps-1, ect-2, edc-4, eea-1, eef-1A.1, eef-1A.2, eef-1B.1, eef-1B.2, eef-1G, eef-2, eel-1, eelo-1, eelo-2, efl-1, efr-3, eftu-2,
egas-1, egg-5, egl-21, egl-30, egl-4, egl-44, egl-45, egli-1, ego-1, ego-2, egrh-2, ehbp-1, eif-1, eif-1.A, eif-2A, eif-2Balpha, eif-2Bbeta, eif-2Bdelta, eif-2Bepsilon, eif-2beta, eif-2Bgamma, eif-2D, eif-2gamma, eif-3.B, eif-3.C,
eif-3.D, eif-3.E, eif-3.G, eif-3.H, eif-3.I, eif-3.J, eif-4A3, eif-6, ekl-1, ekl-4, ekl-5, ekl-6, elb-1, elo-6, elo-9, elof-1, elpc-2, elt-2, emb-1, emb-27, emb-4, emb-5, emc-6, emr-1, emre-1,
enee-1, enpl-1, enri-1, ent-2, ent-6, enu-3.1, enu-3.2, eor-1, eor-2, epac-1, epc-1, epg-4, epg-5, epg-6, epg-7, epg-8, epn-1, ept-1, erd-2.2, erfa-1, erfa-3, ergi-3, erh-1, eri-5, erm-1,
ero-1, erp-44.1, ess-2, ets-6, evl-14, exc-15, exo-1, exoc-7, exoc-8, exos-2, exos-3, exos-4.1, exos-8, exos-9, F01D4.5, F01D5.12, F01D5.14, F01E11.12, F01G10.10, F01G12.15, F01G12.t1, F01G4.4, F01G4.6, F02C12.1, F02C12.10,
F02C12.3, F02C12.9, F02D10.11, F02D10.12, F02D10.14, F02D10.t2, F02E8.4, F02E9.1, F02E9.3, F02E9.5, F02H6.72, F02H6.t1, F07A11.13, F07A11.15, F07A11.4, F07C3.14, F07C3.15, F07E5.5, F07F6.2, F07F6.7, F07F6.8, F07H5.5, F08B6.1, F08B6.6, F08D12.12,
F08F1.19, F08F1.t1, F08F3.12, F08F3.8, F08F8.10, F08G12.3, F08G2.10, F08G2.13, F08G2.4, F08G2.5, F08G5.18, F08G5.3, F08G5.t1, F08G5.t2, F08G5.t3, F08H9.11, F09A5.10, F09A5.11, F09A5.3, F09B12.5, F09B9.7, F09B9.t1, F09C3.7, F09C8.2, F09D5.3,
F09D5.6, F09E5.10, F09E5.11, F09E5.18, F09E5.22, F09E5.3, F09E5.8, F09E5.9, F09F7.6, F09G2.14, F09G2.2, F09G8.7, F10C1.16, F10C1.17, F10C1.18, F10C1.t1, F10C1.t2, F10D7.5, F10E7.12, F10E7.5, F10E9.11, F10E9.3, F10E9.4, F10E9.5, F10E9.7,
F10F2.12, F10F2.15, F10G7.10, F10G7.9, F10G8.11, F11A1.t2, F11A10.6, F11A10.9, F11C1.1, F11C1.7, F11C7.9, F11E6.6, F11H8.6, F11H8.8, F11H8.t1, F12A10.8, F12D9.18, F12D9.t1, F12D9.t2, F12D9.t4, F12D9.t6, F12F6.11, F12F6.13, F12F6.14, F12F6.17,
F13A7.11, F13A7.14, F13B12.1, F13C5.1, F13C5.2, F13D11.12, F13D11.13, F13D11.17, F13D11.19, F13D11.9, F13E9.11, F13G11.145, F13G3.10, F13G3.6, F13G3.7, F13H10.11, F13H10.3, F13H10.6, F13H10.8, F13H8.2, F14B4.4, F14B4.t1, F14B4.t2, F14B8.6, F14B8.t1,
F14E5.2, F14F7.6, F14F7.t1, F14H8.8, F15B9.14, F15B9.t1, F15G9.5, F15G9.8, F15G9.t1, F15G9.t2, F16B12.6, F17A2.t1, F17A9.4, F17C11.12, F17C11.13, F17C11.15, F17C11.21, F17C11.24, F17C11.4, F17C8.10, F17E5.2, F17H10.1, F17H10.8, F17H10.t1, F18A1.11,
F18A11.3, F18A11.5, F18C5.13, F18C5.14, F18C5.t1, F18E3.13, F18G5.6, F18H3.1, F19B10.1, F19B10.13, F19C6.11, F19C6.2, F19F10.11, F19H6.t1, F20D1.13, F20D1.15, F20D1.3, F20D12.10, F20D12.12, F20G2.7, F20H11.4, F21C10.10, F21C10.3, F21C3.t1, F21D5.7,
F21F12.2, F21F3.6, F21G4.1, F22A3.11, F22A3.13, F22A3.17, F22B3.16, F22B3.19, F22B7.16, F22B7.t1, F22B7.t5, F22B8.7, F22D3.4, F22D3.7, F22D6.14, F22E12.9, F22E5.13, F22E5.6, F22F1.10, F22F1.3, F22F1.5, F22F1.6, F22F1.9, F22F1.t1, F22F1.t3,
F22F1.t4, F22F1.t5, F22F1.t6, F22F1.t7, F22F7.7, F22G12.t1, F23A7.t1, F23D12.t1, F23D12.t2, F23H11.4, F23H11.5, F25B4.4, F25B5.3, F25B5.6, F25D1.11, F25D7.11, F25D7.6, F25D7.8, F25D7.9, F25E5.1, F25F2.1, F25F6.3, F25F6.4, F25F6.t1, F25F6.t2,
F25G6.9, F25H2.15, F25H2.4, F25H5.9, F25H8.2, F25H9.2, F25H9.7, F26A1.1, F26A3.7, F26D11.16, F26E4.14, F26E4.16, F26E4.17, F26E4.7, F26F12.11, F26F12.15, F26F12.3, F26F2.7, F26F4.14, F26F4.6, F26F4.9, F26G1.1, F26H11.4, F27C1.17, F27C1.2,
F27D4.4, F27D4.7, F28B12.1, F28C10.3, F28C6.11, F28D1.13, F28F5.t1, F28F8.12, F28F8.t2, F28F8.t3, F28H6.4, F28H6.7, F28H6.8, F28H6.9, F28H6.t1, F28H6.t2, F28H6.t3, F29A7.3, F29A7.4, F29A7.6, F29B9.1, F29B9.11, F29C4.12, F29C4.9, F29C4.t1,
F29D10.6, F29D10.7, F29G9.10, F30A10.16, F30A10.3, F30A10.9, F30F8.1, F30H5.4, F31A3.5, F31B12.3, F31B12.6, F31B12.t1, F31D4.2, F31E8.12, F31E8.13, F31E8.14, F31E8.17, F31E8.20, F31E8.4, F31F7.5, F31F7.6, F32A11.1, F32A5.8, F32A6.12, F32A6.t1,
F32B4.t1, F32B5.7, F32B5.9, F32D8.13, F32D8.14, F32D8.17, F32D8.5, F32E10.10, F32H2.10, F33A8.11, F33C8.6, F33C8.7, F33C8.9, F33D11.15, F33D11.t2, F33G12.t1, F33H2.2, F33H2.3, F34H10.6, F34H10.8, F35A5.10, F35A5.8, F35A5.t1, F35B3.7, F35D11.4,
F35D2.16, F35E12.9, F35F10.1, F35F11.4, F35G12.7, F35G2.3, F36A2.7, F36A2.9, F36D3.1, F36D4.10, F36D4.4, F36D4.5, F36D4.t2, F36G3.2, F36H1.13, F36H1.17, F37A4.1, F37A4.2, F37A8.5, F37C4.5, F37D6.8, F37F2.2, F37F2.4, F37H8.6, F37H8.8,
F38A1.8, F38A5.2, F38A6.7, F38B7.15, F38B7.16, F38B7.3, F38E1.6, F38E11.10, F38E11.14, F38E11.25, F38E11.9, F38E9.8, F38G1.t2, F38H4.15, F38H4.16, F39B1.5, F39B1.t1, F39B2.14, F39B2.3, F39C12.1, F39C12.6, F39D8.3, F39G3.3, F39H11.1, F40A3.1,
F40A3.3, F40B5.2, F40B5.6, F40B5.7, F40F11.3, F40F11.5, F40F4.7, F40F8.11, F40F9.14, F41A4.3, F41A4.t1, F41B4.3, F41D9.15, F41D9.6, F41D9.t1, F41D9.t2, F41D9.t3, F41D9.t4, F41H10.3, F41H10.36, F41H10.4, F42A10.12, F42A10.5, F42A10.9, F42A10.t1,
F42A10.t2, F42A6.6, F42A9.11, F42A9.8, F42C5.14, F42C5.16, F42D1.11, F42D1.5, F42D1.7, F42D1.t1, F42F12.14, F42F12.t1, F42G4.6, F42G8.16, F42H10.2, F43A11.8, F43C11.14, F43C11.6, F43C9.5, F43C9.t1, F43E2.1, F43G6.14, F43G6.8, F44A2.10, F44A2.t1,
F44A6.5, F44A6.7, F44A6.8, F44B9.11, F44B9.8, F44D12.17, F44E2.7, F44E2.8, F44E2.9, F44E5.4, F44E5.5, F44E7.13, F44E7.17, F44E7.4, F44E7.5, F44E7.9, F44E8.43, F44E8.44, F44G4.3, F45D3.2, F45E12.5, F45E4.15, F45E4.6, F45F2.10, F45H7.t1,
F46B6.15, F46C5.9, F46E10.3, F46F2.12, F46F2.3, F46F3.10, F46F3.6, F46G11.14, F46G11.19, F46G11.20, F46G11.t1, F46G11.t2, F46H5.2, F46H5.3, F46H5.4, F47B10.11, F47B7.10, F47B7.11, F47B7.2, F47B8.3, F47C8.4, F47D12.9, F47E1.13, F47E1.15, F47E1.9,
F47E1.t1, F47F6.13, F47F6.15, F47G4.13, F47G4.9, F47G6.t1, F48A11.4, F48A9.4, F48A9.6, F48C1.3, F48C11.6, F48E3.11, F48E8.8, F48F7.6, F48G7.10, F48G7.4, F49B2.8, F49C12.12, F49C12.9, F49C5.14, F49C5.15, F49C5.t2, F49C5.t4, F49D11.t1, F49D11.t2,
F52B10.19, F52B5.9, F52C12.2, F52C9.10, F52C9.t1, F52D10.12, F52D10.7, F52D10.8, F52E10.7, F52E10.8, F52E10.t5, F52H2.1, F52H2.10, F52H2.12, F52H2.14, F52H2.5, F52H2.t1, F52H2.t2, F53A2.9, F53B2.8, F53B3.10, F53B3.12, F53B3.5, F53B3.8, F53C11.5,
F53C3.1, F53C3.6, F53E10.1, F53E10.6, F53F4.12, F53F8.10, F53F8.5, F53F8.t1, F53G12.12, F53G12.16, F53H4.4, F53H4.6, F54A3.10, F54B11.5, F54C4.4, F54C9.12, F54C9.14, F54C9.16, F54C9.17, F54C9.3, F54C9.9, F54D10.5, F54D11.4, F54D5.21, F54D5.22,
F54D5.5, F54D5.9, F54D8.6, F54D8.7, F54E4.10, F54E4.11, F54E4.14, F54E4.17, F54E4.3, F54E4.5, F54E7.10, F54E7.11, F54F7.13, F54F7.t1, F54F7.t2, F54H12.9, F54H5.10, F54H5.12, F55A11.1, F55A11.10, F55A11.11, F55A11.13, F55A12.16, F55A12.5, F55A3.7,
F55B11.4, F55C10.8, F55C12.13, F55D10.4, F55D10.7, F55D12.1, F55F10.1, F55F3.9, F55F8.3, F55G7.1, F55G7.6, F55G7.t2, F55H12.7, F56A8.3, F56B3.11, F56C11.3, F56C3.7, F56C3.t1, F56C9.10, F56D12.10, F56D5.4, F56D5.6, F56F10.10, F56F10.2, F56F3.10,
F56F3.11, F56F3.t1, F56F4.10, F56F4.11, F56F4.t2, F56G4.6, F56H9.2, F57A10.2, F57A8.1, F57B10.17, F57B9.1, F57C2.5, F57F5.t1, F57G12.1, F57G12.6, F57G12.8, F57G12.t2, F57H12.10, F58A3.6, F58A4.6, F58A6.1, F58A6.12, F58B3.6, F58D5.5, F58D5.t1,
F58F12.1, F58G1.11, F58H1.3, F59A2.5, F59A6.11, F59A7.8, F59B1.8, F59B10.4, F59B10.6, F59C12.10, F59C12.11, F59C12.7, F59C12.9, F59C12.t2, F59C12.t3, F59C6.10, F59C6.15, F59C6.18, F59C6.19, F59E12.14, F59F3.10, F59F5.9, F59G1.11, F59G1.14, F59G1.4,
fah-1, fahd-1, famh-136, fan-1, farl-11, fars-1, fars-3, fat-3, fau-1, fbp-1, fbxa-10, fbxa-11, fbxa-128, fbxa-13, fbxa-141, fbxa-153, fbxa-190, fbxa-3, fbxa-33, fbxa-34, fbxa-37, fbxa-4, fbxa-59, fbxa-63, fbxa-64,
fbxa-65, fbxa-67, fbxa-72, fbxa-76, fbxa-77, fbxa-90, fbxb-58, fbxb-72, fbxb-85, fbxb-88, fbxc-19, fbxc-23, fbxc-33, fbxc-44, fbxl-2, fbxl-3, fcd-2, fdx-2, fem-2, fib-1, fic-1, figl-1, fip-1, fip-5, fipp-1,
fipr-17, fipr-21, fitm-2, fkb-1, fkb-2, fkb-5, fkb-6, fkb-7, fkh-7, flap-1, flcn-1, fld-1, fli-1, flp-23, flwr-1, fmo-5, fnta-1, fntb-1, folt-1, folt-2, frg-1, frm-10, frm-4, frpr-14, ftt-2,
fubl-1, fubl-2, fum-1, fust-1, fzo-1, fzy-1, gad-1, gap-3, garr-1, gars-1, gas-1, gbas-1, gbh-1, gbh-2, gcc-1, gck-1, gcl-1, gclm-1, gcn-1, gcn-2, gcna-1, gcy-33, gcy-35, gda-1, gei-14,
gei-6, gei-8, gen-1, gex-2, gex-3, gex-4, gfi-3, gfm-1, gid-1, gid-7, gid-8, git-1, glam-1, gld-2, gld-3, gldi-1, gldi-2, gldi-4, gldi-8, gldr-2, glel-1, glit-1, gln-1, glo-4, glp-4,
glr-6, glrx-10, gly-12, gly-13, gly-5, gly-6, gly-7, gly-9, gmeb-1, gmn-1, gmpr-1, gmps-1, gna-1, gob-1, golg-4, golg-5, got-2.2, gpa-1, gpa-7, gpa-9, gpap-1, gpb-2, gpc-2, gphr-1, gpr-158,
gpr-2, gras-1, grk-1, grk-2, grld-1, grp-1, grsp-3, grwd-1, gsa-1, gskl-1, gsox-1, gsr-1, gss-1, gst-20, gst-27, gst-33, gst-42, gst-43, gst-5, gst-9, gsy-1, gta-1, gtbp-1, gtf-2E2, gtsf-1,
gut-2, gyf-1, H01G02.3, H01G02.7, H06A10.3, H06A10.t1, H06I04.11, H06I04.12, H06I04.13, H06I04.3, H06I04.8, H06I04.9, H08J11.11, H08J11.13, H08J11.t3, H08J11.t4, H08J11.t5, H09I01.2, H10E21.1, H12I13.5, H13N06.10, H13N06.9, H14A12.3, H14A12.8, H14E04.2,
H18N23.2, H20J04.6, H28G03.2, H28G03.7, H28G03.8, H35B03.2, H35N09.2, H35N09.t1, H35N09.t2, H36L18.5, H36N01.1, H36N01.4, H37A05.6, H38K22.8, H40L08.1, H41C03.3, hach-1, hacl-1, haf-2, haf-3, haf-4, haf-6, haf-7, haps-1, har-1,
hars-1, hasp-1, hat-1, hcf-1, hcp-1, hcp-3, hcp-6, hda-1, hda-11, hda-6, hecd-1, hel-1, hex-3, hgap-1, hgap-2, hgo-1, hgrs-1, hif-1, hil-2, hil-3, hil-7, him-17, hinf-1, hint-3, hip-1,
hir-1, hira-1, his-1, his-24, his-3, his-31, his-32, his-37, his-4, his-5, his-59, his-6, his-60, his-61, his-62, his-63, his-64, his-67, his-68, his-72, hlh-11, hlh-30, hmg-1.1, hmg-1.2, hmg-11,
hmg-20, hmg-4, hmg-6, hmgr-1, hmgs-1, hmp-1, hphd-1, hpk-1, hpo-11, hpo-12, hpo-18, hpo-19, hpo-2, hpo-29, hpo-34, hpo-35, hpo-40, hpo-8, hpo-9, hpr-17, hpr-9, hrde-4, hrg-1, hrg-10, hrg-11.2,
hrpa-1, hrpf-1, hrpf-2, hrpk-1, hrpr-1, hrpu-1, hrpu-2, hsb-1, hsp-1, hsp-110, hsp-16.1, hsp-16.2, hsp-16.41, hsp-3, hsp-6, hsp-60, hsp-70, hsp-90, hsr-9, hst-1, hst-2, hst-6, htz-1, hut-1, hxk-2,
hxk-3, hyl-1, hyl-2, hyls-1, iars-1, icd-1, icd-2, icl-1, icln-1, ida-1, idh-1, idh-2, idha-1, idhb-1, idhg-1, idpp-5, ifbp-1, ife-2, ife-4, ifet-1, iff-1, iff-2, ifg-1, ifo-1, ift-43,
ift-81, ify-1, igdb-2, ikke-1, ile-1, ile-2, ilkp-1, ima-1, ima-2, ima-3, imb-1, imb-2, imb-3, immp-1, immt-1, imp-2, imp-3, impt-1, inf-1, ins-39, intk-1, ints-1, ints-11, ints-2, ints-4,
ints-5, ints-6, ints-8, ints-9, inx-12, inx-13, inx-5, ipla-2, ipla-3, ipla-6, ipla-7, ire-1, iscu-1, islo-1, isp-1, istr-1, isw-1, isy-1, itsn-1, ivd-1, ivns-1, ivph-3, JC8.17, jhdm-1, jkk-1,
jmjc-1, jmjd-1.2, jmjd-4, jnk-1, jtr-1, jun-1, K01A11.7, K01A11.8, K01A12.9, K01A12.t2, K01A12.t4, K01A12.t5, K01A2.10, K01G5.10, K01G5.11, K02A11.11, K02A11.12, K02A4.11, K02A4.3, K02A4.4, K02A4.9, K02A4.t1, K02A6.3, K02B12.11, K02B12.t1

Factor: mep-1 (MOG interacting and ectopic P-granules protein 1)
